Organism: Homo sapiens
Source: Enrichr library Rummagene signatures
Set type: gene sets mined from supplementary tables of open-access papers
Resource: https://rummagene.com/

Labelled up (244):
SERPINE2, FHL1, KLF9, MFGE8, SPON1, MGP, EGR1, COL1A2, RND3, SPARC, SOD2, MYH11, ALOX5AP, IL1B, HBEGF, AEBP1, RARRES2, ATF3, RBP1, C1QC, TUBB6, COL1A1, FSTL1, TSC22D3, DPYSL3,
CRYAB, FOSB, OSBPL10, COL3A1, CALD1, HLA-DMB, FOS, APOE, HLA-DQA2, IMPA2, A2M, DPYSL2, RGS2, CRIP1, CTHRC1, RAB3IL1, TPM2, C1S, MT2A, EMP1, COL16A1, RGL1, DUSP1, ATP2B4, SLA,
NREP, DBN1, COL6A1, SLC2A14, ACTN1, CCN2, SERPING1, FLNC, HAVCR2, SERPINE1, TYROBP, AHNAK2, TIMP2, TM4SF1, MAP3K20, CPE, PTGS2, SLC2A3, CYP1B1, TUBB2B, MT1X, TCF4, S100A9, TMEM45A, TGFBI,
PLAU, PMP22, SULF1, COL5A1, KLHL5, UBE2E2, LRIG1, DOCK2, IFI30, COL4A1, KRT14, RRAS, CLIC4, CRISPLD2, COL6A3, C1QB, ANTXR2, DOCK11, PRSS23, DUSP5, PGM5, CX3CL1, GFOD1, PRNP, CKB,
PDGFRB, TPM1, CXCL2, CD163, BIN1, FGFBP1, KCTD12, TAGLN, CSF1R, CYTH4, IFITM1, SBSPON, MS4A6E, DEGS1, CFB, DCBLD2, CXCL10, CAP2, SPARCL1, SGCE, IER3, SULF2, CAVIN1, SERPINB3, THBS1,
SERPINB4, FBLN2, NIBAN1, FGL2, SERPINB13, SETBP1, COL6A2, WAS, HLA-DRA, PALLD, MAFB, PPP1R18, LGALS1, MS4A7, CCL2, S100A10, ITGB2, COL5A2, CTSK, NUAK1, NR2F1, MFAP4, AXL, SHROOM3, DCN,
CDK6, LUM, IGFBP6, RAB31, SELENOP, COL15A1, PDK4, PAM, TGM2, EPDR1, ADAMTS1, DKK1, GPX8, F3, IFITM2, S100A8, EMP3, IGFBP5, KLF2, IL7R, LDLR, CPVL, FCER1G, COL18A1, PLEK,
CFD, CXCL1, GAS6, CTLA4, PTGS1, PRRX2, JCHAIN, ADAM19, MMP9, ALDH2, NXN, IGFBP7, CD14, VIM, HLA-DQA1, DENND2A, ACTG2, CCND2, RBPMS2, TNC, MSN, HSPB8, TCIM, MOXD1, PBX3,
LY96, ANXA5, RNASE1, IFITM3, STOM, CACNA1H, CXCL3, CCL8, ANGPTL2, CCN1, RGS1, NFIA, OLFML2A, CTNNAL1, GUCY1A1, PHLDA1, LAMB2, CGNL1, SGK1, TEAD2, CYBRD1, AIF1, NFIX, PRICKLE1, CDH11,
SERPINA1, TXNRD1, ACTA2, ANXA1, SELENOM, RASD1, ALDH1A3, MMD, MS4A6A, ALDH1A1, HCST, PDPN, GPX3, ADARB1, PTGDS, MYADM, CAV2, SRPX, SERPINA3

Set: PMC6921227-mmc3.docx-1-Class4 UP
Study: PMC6921227
